Cell type: Naive CD8+ T cell, Bone marrow, Early T-cell progenitor acute lymphoblastic leukemia
Species: Homo sapiens
Database: CellMarker 2.0
Papers: Single-cell RNA-seq reveals developmental plasticity with coexisting oncogenic states and immune evasion programs in ETP-ALL. Blood 2020 (PMID 33227818)
Tissue: Bone marrow
Condition: Early T-cell progenitor acute lymphoblastic leukemia

Marker genes (7):
- CCR7 (C-C motif chemokine receptor 7): experiment (PMID 33227818)
- FOXP1 (forkhead box P1): experiment (PMID 33227818)
- IL7R (interleukin 7 receptor): experiment (PMID 33227818)
- LEF1 (lymphoid enhancer binding factor 1): experiment (PMID 33227818)
- NELL2 (neural EGFL like 2): experiment (PMID 33227818)
- SELL (selectin L): experiment (PMID 33227818)
- TCF7 (transcription factor 7): experiment (PMID 33227818)
